Organism: Homo sapiens
Source: Gene Ontology annotations
Aspect: biological process
Evidence codes: IBA biological aspect of ancestor; IDA direct assay; IEA electronic annotation; IMP mutant phenotype; ISS sequence or structural similarity; NAS non-traceable author statement

Genes annotated directly (13):
- CD63 (CD63 molecule): involved in, IMP PMID:16917503; IMP PMID:23632027
- EMP2 (epithelial membrane protein 2): acts upstream of or within, IDA PMID:16216233 | involved in, IBA
- FLNA (filamin A): involved in, IMP PMID:18177638
- LAMA1 (laminin subunit alpha 1): involved in, NAS PMID:23948589
- LAMA2 (laminin subunit alpha 2): involved in, NAS PMID:23948589
- LAMB1 (laminin subunit beta 1): involved in, NAS PMID:23948589
- LAMB2 (laminin subunit beta 2): involved in, NAS PMID:23948589
- LAMC1 (laminin subunit gamma 1): involved in, NAS PMID:23948589
- LIMS1 (LIM zinc finger domain containing 1): involved in, IBA
- LIMS2 (LIM zinc finger domain containing 2): involved in, IBA
- LOXL3 (lysyl oxidase like 3): involved in, ISS; IEA
- NID1 (nidogen 1): involved in, NAS PMID:23948589
- VTN (vitronectin): involved in, IMP (part of cell adhesion mediated by integrin; part of positive regulation of smooth muscle cell migration) PMID:8837777

Complexes and other annotated entities (3):
- Laminin111-nidogen complex: involved in, NAS PMID:23948589
- Laminin211-nidogen complex: involved in, NAS PMID:23948589
- Laminin221-nidogen complex: involved in, NAS PMID:23948589

GO term: positive regulation of integrin-mediated signaling pathway
Any process that activates or increases the frequency, rate or extent of integrin-mediated signaling pathway.
Identifier: GO:2001046
Synonyms: positive regulation of integrin-mediated signalling pathway
Parent terms: is a positive regulation of signal transduction; is a regulation of integrin-mediated signaling pathway
Regulates: positively regulates integrin-mediated signaling pathway
